Organism: Homo sapiens
Source: Harmonizome dataset Reactome Pathways 2024
Set type: pathway
Association: protein-pathway associations from curated pathways
Measurement: association by literature curation

Genes (7):
EPO, EPOR, IRS2, JAK2, LYN, STAT5A, STAT5B

Gene set: Erythropoietin activates STAT5
Link: https://reactome.org/PathwayBrowser/#/R-HSA-9027283
